Set: Orbital area
Species: Mus musculus
Database: Enrichr library Allen Brain Atlas
Set type: genes expressed above or below the brain average in a brain structure
Resource: http://www.brain-map.org/

Up-regulated or higher (301):
Abcb11 Adrb1 Afap1l1 Agbl3 Ahr Aipl1 Akap7 Alas2 Aldh3a1 Aldob Ambp Ankrd1 Ankrd17 Armc2 Arrdc5 Arsi Asb7 Atxn7l3b Bak1 Bard1 Bpi Bpifa2 Brdt Btnl2 Bub1b
C14ORF180 C17ORF89 C1d C1ORF106 C1qtnf6 C5ORF45 C9ORF116 C9ORF171 Cacng1 Calcrl Capsl Ccdc27 Ccl1 Ccl5 Ccnyl1 Cct6b Cd300c Cd300lb Cd300ld Cdh10 Cdh16 Cdk15 Cdkn2a Ceacam20 Cep170
Ces5a Chic2 Chmp6 Chrna1 Ciao2a Clcf1 Clec10a Clec4a2 Clec7a Clnk Cnga1 Cox15 Cpa5 Cpsf4l Crabp1 Cst6 Cwh43 CYP2C9 Cytip Dclre1c Dcst1 Dedd Cr2 Dnmt3l Dpp4
Dpys Dusp23 Dynlt4 E4f1 Eef1akmt2 Efna4 Ehf Endog Entpd8 Eomes Epcam Eri1 Erich1 F2rl2 Fbxl7 Fcer1g Fcrl5 Fer1l5 Fgfbp1 Figla FLJ22184 Foxa3 Frem2 Ftmt Fxyd5
Fzd10 Gabrr1 Gabrr2 Gata1 Gatc Gdf5 Gdpd4 Gemin6 Ghrl Gng4 Gngt1 Golga4 Gp1bb Gpr141 Gpr19 Gstm1 Guf1 Has2 Hmcn1 Ift74 Igsf1 Ikzf4 Il1rl2 Il1rn Itln1
Kank1 Kank3 Kbtbd12 Kcnb2 Kcnh6 Kdelr2 Kel KIAA1324L Kiss1 Klhl32 Krt36 Krtap15-1 Lama4 Lipt1 Llph Lmln LOC730159 Lrfn3 Lrig3 Lrrc19 LTO1 Ly9 Magohb Map3k10 Mbip
Mctp1 Mdh1b Med11 Mettl27 Atr Mmp21 Msln Mst1 Mtr Mtx2 Myh13 Myl4 Myo1g Myocd Myot Nanos1 Ncapg2 Neil2 Neu4 Neurog2 Nfkb2 Nhlh1 Nhlrc3 Nlrp9b Nmb
Noxa1 Npc1l1 Nphp1 Nr5a1 Nubpl Nup210l Oip5 Or10a2 Or10v1 OR1L6 Or2t6 Or4k5 Or52b2 Or56a3 OR7C1 Ormdl1 Otx1 Pbk Pcdhb5 Pemt Pla2g1b Pla2g4c Plpp7 Pnma5 Pof1b
Polr1h Pon3 Pot1a Ppara Ppp1r35 Ppp3r2 Prdm1 Prom1 Prps1l1 Prr15l Prrt4 Prss45 Ptf1a Ptpn1 Ptprh Pum1 Rab33a Rab44 Rac2 Rapsn Rbbp9 Rbpms Reg4 Rhag Ripk4
Rnf183 Rorc Rpl7l1 S100a6 S1pr3 Sack1b Sec61b Selp Sema4d Serpina11 Serpina5 Serpinb2 Sfrp4 Sirt4 Slc12a1 Slc13a2 Slc22a14 Slc22a2 Slc35f2 Slc5a8 Slc7a7 SLCO1A2 Slco4c1 Smpx Snapc2
Snapc5 Sox17 Spata22 Srd5a1 Srd5a2 Stx11 Susd5 Tada3 TAS2R10 Tas2r131 Tatdn3 Tdrd5 Tdrd6 Terb1 Tfpi2 Tgm6 Tlr2 Tmem40 Tmem54 Tmem63c Tmprss15 Tnfrsf8 Tnnc1 Tph1 Traf4
Trim21 Trip13 Trpm1 Trpv2 TTC30A Ube2e1 Ugt2a1 Upf3b Usp37 Uxt Vax1 Vgll2 Vsig2 Wnt2 Ydjc Zbtb39 Zdhhc1 Zfp36l2 Zfp524 Zfp786 Zfyve21 Zkscan14 Zmynd15 ZNF43 ZNF595
Zscan21

Down-regulated or lower (300):
Trim28, Dlk1, Carmil3, Nek11, Bpifc, Pgm3, Pycr3, Ly75, Map2k6, Foxo4, Phf20, Optn, C2cd2, Elovl1, Slc10a4, Folr1, Endod1, Entpd3, Cd81, Ecel1, Prss58, Nkain4, Yars1, Qdpr, Plaat3,
Zfp423, Stmn4, Gpc3, Pdk3, Inpp5f, A2m, Rhog, Galr1, Rcan3, Nacc2, Crebl2, Unc5b, Cldn11, Csrp1, Enpp6, Apeh, Il6st, Siah3, Kctd5, B3gnt5, Pdcd2, Gatm, Osbpl9, Grhpr, Tmem63a,
Slc29a1, Agmat, Inpp4b, Pnpla2, Yipf2, Slc38a1, B3galt5, Rabl2, Baz2b, Ttyh2, Pnck, Btd, Ccnd3, Znhit6, Tppp3, Glo1, Sema3b, Fbn1, Atp13a4, Map3k8, Krt18, Mog, Slc23a1, Ddx31, Taf13,
Rchy1, Aktip, Fbn2, Magel2, Ret, Zfp609, Tat, Dmc1, Dnai7, ZNF35, Abat, Mbp, Trabd, Nuak2, Slc5a3, Nit2, Blmh, Cxcl13, Orc3, Kcng4, Cox16, Nr1h3, Cgnl1, Nudt12, Ak8,
Rpn2, Higd1a, Cyp26a1, Dgkq, Hopx, Lat, Ccdc137, Grb10, Cytl1, Aldoc, Myo1c, Pmp22, Atg10, Sparc, Ndrg1, Tspan2, Ddx39b, Pla2g4a, Rec8, Armc9, Slc2a5, Tc2n, Prodh2, Ttll8, Ptprcap,
Tacr3, Ciao1, Tspan6, Pla2g7, Ache, Lmbr1l, Il1r1, Rassf6, Nhs, Dcxr, Rbms3, Slc6a9, Zdhhc20, Wnt2b, Mmp8, Cdkn2d, Rps24, Slc38a4, Ltbp3, Fgfr2, Slc4a2, Mrps35, Fzd8, Cct8, Ofd1,
Irag1, Zfp512, Ube2f, Il16, Vpreb3, Gtf2h4, C15ORF61, Tnfrsf12a, Nfkbie, Unc5cl, Lamtor2, Rgs16, Itih3, Mtmr10, Tekt4, Rhod, Galm, Vat1l, Ca2, Lias, Ldlr, Tmem37, Atic, Slc27a2, Htr2c,
Pou2af1, Ttc21a, Ncr1, Sirt3, Nek1, Aspa, Insl5, LOC100130301, Gabrq, Pkhd1, Ndufs8, Grid2ip, Cmtm7, Gjc3, Taar9, Dlec1, Slc7a13, Peg10, Engase, Slc17a6, Aldh1l1, C17ORF53, Neu2, Adcy10, Pappa2,
Tas1r1, Nxph4, Ltb4r1, Adipor2, HIST1H2BI, Pacs2, Tm2d3, Gckr, Ets1, Carhsp1, Tmem106c, Igsf10, Efemp2, St8sia4, Slc43a1, Fhdc1, Arhgef40, Clcn5, Sdsl, Padi6, Hcn2, Adgre5, Fbxl18, Zfp521, Gltp,
Commd5, TAS2R4, Qprt, Slc17a3, Yipf3, Slc22a15, Slc39a14, Adcy7, Il33, Gpr37, Prlr, Ucp3, Stat5a, Cstb, Pno1, Magee2, Gast, Mrap2, Heatr6, Sfxn4, Ppox, Aga, Dennd1b, S100a16, Gosr1,
Ikzf2, Tiprl, Itgb1bp1, Ndufv3, Prss42, Washc4, Otp, Fnta, Lgals2, Tmem125, Coq7, Rhoj, Clic6, Lsg1, Ndufb5, Rpp40, Cachd1, Krt27, Isoc1, Nup37, Dip2c, Pomc, Tbrg4, Fshb, Zcwpw2,
Limk1, Anln, Dpm3, Hpn, Cyp26b1, Nat8, Ctps1, Nxn, Ece2, Mtrr, Ampd2, Nat1, Lamb2, Dnpep, Pofut2, Stard10, Hcrtr1, Sncg, P2rx5, Wfdc9, Lrrc39, Mex3a, Bmp15, Plekha8, ACSM2A
